hyaline fibromatosis syndrome
Rattus norvegicus, Alliance of Genome Resources disease annotations

A connective tissue disease characterized by abnormal growth of hyalinized fibrous tissue especially around the subcutaneous regions on the scalp, ears, neck, face, hands, and feet, gingival hypertrophy, joint contractures, and osteolytic bone lesions that has material basis in homozygous or compound heterozygous mutation in the ANTXR2 gene on chromosome 4q21.21.

Identifier: DOID:0111669
Synonyms: ANTXR2-RELATED CONDITION; Fibromatosis Hyalinica Multiplex Juvenilis; Fibromatosis Juvenile Hyaline; HFS; hyaline fibromatosis syndromes; infantile systemic hyalinoses
Parent terms: is a autosomal recessive disease; is a connective tissue disease; is a Genetic Skin Diseases
Evidence codes: IEA electronic annotation

Associated genes (1):
- Antxr2 (ANTXR cell adhesion molecule 2): implicated via orthology, IEA based on ANTXR2 (Hsa)
